# plus-end directed microfilament motor activity

Organism: Drosophila melanogaster
Source: Gene Ontology annotations
Aspect: molecular function
Evidence codes: IDA direct assay

A motor activity that generates movement along a microfilament towards the plus end, driven by ATP hydrolysis. The minus end of an actin filament is the end that does not preferentially add actin monomers.

Genes annotated directly (1):
- ck (crinkled): enables, IDA PMID:33495456

Identifier: GO:0060002
Synonyms: barbed-end directed actin-filament motor activity; plus-end directed actin-filament motor activity
Parent terms: is a microfilament motor activity
